Organism: Homo sapiens
Source: Harmonizome dataset CCLE Cell Line Gene CNV Profiles
Set type: cell line
Association: gene-cell line associations by copy number variation of gene across cell lines
Measurement: copy number variation by microarray

High copy number (638):
EEA1, CRADD, UBE2N, MRPL42, SOCS2-AS1, SOCS2, ORC2, PPIL3, NIF3L1, CLK1, CASP8, FLACC1, AOX1, KCTD18, LOC100507140, BZW1, SGO2, AOX2P, SPATS2L, SATB2-AS1, MAIP1, TYW5, C2orf69, FTCDNL1, ERP29,
NAA25, TMEM116, COL4A4, SNORA41, SNORD51, NDUFS1, EEF1B2, CMKLR2, INO80D, NRP2, COL4A3, ADAM23, ZDBF2, MIR492, KRT19P2, KIF27, CEP83-DT, CEP83, PLXNC1, MIR5700, CFLAR-AS1, CASP10, CFLAR, FZD7, HYCC2,
NDUFB3, SUMO1, TMEM237, MPP4, ALS2, STRADB, TRAK2, CDK15, MARS2, SATB2, RFTN2, SNORD11B, SNORD11, NOP58, SNORD70, PLCL1, MAPKAPK5-AS1, ADAM1A, ALDH2, GCSHP3, CYP20A1, ICOS, ABI2, RAPH1, CD28,
CTLA4, CARF, WDR12, DDI1, MYO1B, LOC643339, TMCC3, CATSPERT, NBEAL1, FAM117B, MIR4693, MITF, CCDC40, BOLL, MAPKAPK5, XKR6, PDGFD, YWHAH-AS1, YWHAH, SLC5A4, RFPL2, AP1B1P1, NUDT4, SLC5A1, FAM76B,
CEP57, MTMR2, ENDOD1, SRSF8, SMCO4, IZUMO1R, HEPHL1, MED17, LINC00207, RTL6, MIR1260B, JRKL, SHISAL1, CCDC82, MIR4490, KDM4D, CWC15, KDM4E, MCAT, BIK, EFCAB6-AS1, PNPLA3, PNPLA5, MPPED1, SAMM50,
TTLL1, JRKL-AS1, TTLL12, TSPO, SESN3, DRG1, EIF4ENIF1, PISD, DEPDC5, MTNR1B, PRR14L, MIR33A, SFI1, TRIM64B, NOX4, GPR83, SNORA40, SNORA8, SNORA32, SNORA18, SCARNA9, CEP295, SNORA25, MIR1304, TAF1D,
BKGD, SNORA1, SNORD5, SNORD6, ANKRD49, MRE11, PIWIL4, C11orf97, FUT4, AMOTL1, VSTM5, LINC00229, SACK1F, LOC100130899, PATZ1, PIK3IP1, EED, DEUP1, EFCAB6, ARHGAP42, PARVG, RFPL3S, RTCB, RFPL3, LOC339666,
UBTFL1, BPIFC, FBXO7, LINC00898, CCDC89, TMEM126B, CREBZF, TMEM126A, PICALM, TIMP3, CCDC83, TYR, NUP50-DT, PACSIN2, SULT4A1, SGSM3, CHADL, PHETA2, NAGA, SLC36A4, GRAP2, FOXRED2, OLA1, TXN2, TNRC6B,
EIF3D, FAT3, MCHR1, NAALAD2, CHORDC1, TOM1, MIR3909, HMGXB4, FOLH1B, TRIM77, CACNG2, RAC2, SSTR3, C1QTNF6, IL2RB, SMDT1, TMPRSS6, ADSL, NDUFA6, RASD2, APOL5, MB, HIKESHI, MIR548AL, MIR1249,
KIAA0930, TMEM135, CDPF1, ATP5MGL, ARFGAP3, PARVB, MAML2, NUP50, PPP6R2, MIR4764, PRR34, PRR34-AS1, SCUBE1, MIR1281, MIR3201, CNTN5, RNU12, CYB5R3, L3MBTL2, MIR3928, RNF185, INPP5J, PLA2G3, LARGE-AS1, CCDC134,
WBP2NL, SMTN, POLDIP3, SEPTIN3, UPK3A, SELENOM, SIRAL2, MIR3200, HMOX1, TNFRSF13C, SHISA8, ST13, MIR4766, MIR4762, ACR, IFT27, PHF21B, SLC35E4, SEC14L6, TCN2, PES1, RIBC2, SMC1B, DUSP18, GAL3ST1,
FBLN1, PVALB, CSF2RB, NCF4, TUG1, FZD4, LOC100506368, OR7E2P, PRSS23, DNAJB7, CCDC81, LOC730668, WNT7B, ENTHD1, CENPM, SMIM45, LMF2, MIOX, APOL6, NCAPH2, ADM2, SBF1, LOC284933, NIPSNAP1, NFAM1,
UQCR10, CABP7, GTSE1-DT, PKDREJ, TTC38, TRMU, GTSE1, RAB38, WTAPP1, MMP1, MMP3, MMP12, MMP13, MMP10, MIR3619, GRM5-AS1, CELSR1, PDGFB, DENND6B, A4GALT, DCUN1D5, SYTL2, CNTN6, HDAC10, MAPK11,
PLXNB2, MAPK12, CYTH4, DYNC2H1, SEC14L4, SDC4P, SEC14L3, RNF215, SEC14L2, MTFP1, SCO2, RBX1, RANGAP1, PHF5A, TOB2, LINC00899, THOC5, GRM5, TYMP, PANX1, SHANK3, TRIM49C, CPT1B, CHKB-CPT1B, NOL12,
C22orf46P, GRAMD4, ICA1L, OGFRP1, ELFN2, ATF4, RPS19BP1, ARSA, CACNA1I, MORC2-AS1, LL22NC01-81G9.3, CBX7, MORC2, CIMIP4, TST, MPST, ATXN10, KCTD17, XPNPEP3, APOL3, MIEF1, RPL3, SNORD139, SNORD43, SNORD83A,
SNORD83B, SREBF2, TCF20, ISX, CSDC2, PMM1, POLR3H, SLC25A17, MIRLET7B, MIR4763, ACO2, MIRLET7A3, ZMAT5, TEF, CTSC, ASCC2, TAB1, LOC100506472, MGAT3, NF2, EP300, SYNGR1, CHKB-DT, ZNF385D, KIAA1656,
CCDC157, ANGPTL5, MAPK8IP2, CHKB, SYCE3, KLHDC7B, SYN3, RFPL1, RFPL1S, MRTFA, CERK, SNU13, SH3BP1, LGALS1, APOL2, MIR659, MIR658, CDC42EP1, LGALS2, CCDC140, GALR3, ANKRD54, PDXP, APOBEC3H, EIF3L,
MCM5, H1-0, GCAT, MMP8, APOBEC3G, APOBEC3F, TRIOBP, LIMK2, ZNRF3-AS1, APOL1, MIR4535, ZNRF3, PPARA, TUBGCP6, APOL4, DESI1, XRCC6, MIRLET7BHG, TRPC6, MIR3920, CASTOR1, TBC1D10A, RBFOX2, C22orf31, CYP2D7,
CYP2D6, NDUFA6-DT, RHBDD3, EMID1, ZC3H7B, MEI1, MFNG, CARD10, OSM, RRP7BP, LIF, GGA1, HORMAD2, PAX3, SOX10, MIR4534, POLR2F, TBC1D22A, MMP27, MMP7, KREMEN1, MYH9, MMP20, OSBP2, TAFA5,
SELENOO, APOBEC3B, SF3A1, ME3, MIR3667HG, GAS2L1, MAFF, SNORD125, MIR3653, AP1B1, RASL10A, CEP126, EWSR1, C22orf23, MICALL1, NOTCH2NLA, APOBEC3A, BIRC3, BIRC2, TMEM123, LINC01310, TRABD, PANX2, PGR, CFAP300,
YAP1, SLC16A8, PICK1, CBX6, DNAL4, NPTXR, TOMM22, SUN2, JOSD1, GTPBP1, MTMR3, CBY1, FAM227A, TMEM184B, CIMAP1B, BAIAP2L2, KDELR3, KCNJ4, DMC1, ARHGAP8, CSNK1E, DDX17, MOV10L1, ZBED4, MLC1,
C22orf42, LOC90834, BRD1, SLIT3, IL17REL, APOBEC3A_B, PIM3, CRELD2, ALG12, PARD3B, ZBTB47, CCDC13, KLHL40, CCDC13-AS1, HHATL, MAGEH1, MIR4536-1, CCDC90B, MIR4300, PRCP, TLDC2, SAMHD1, PRR5, PLA2G6, PCF11,
ANKRD42, SNORA70E, DDIAS, RAB30-DT, MIR384, FAM181B, PGAP1, RAB30, MAFB, C2orf66, MROH8, CCDC150, LOC100130452, LOC339568, RBL1, DSN1, STK17B, GTF3C3, HSPD1, HSPE1, HSPE1-MOB4, MOB4, COQ10B, SF3B1, WFDC8,
NUDT11, SACK1D, DNAH7, RAB5IF, EPPIN-WFDC6, SPINT3, WFDC6, EPPIN, TGIF2-RAB5IF, SLA2, TGIF2, PPP1R16B, MYL9, NABP1, NDRG3, LOC400927, ACTR5, SLC32A1, MTCL2, SRC, LOC100287792, BMP15, NUDT10, WFDC3, DHX35,
DNTTIP1, UBE2C, TNNC2, WFDC2, SPATA25, NEURL2, ZSWIM1, WFDC9, WFDC11, WFDC10A, SLC39A10, CTSA, PLTP, PCIF1, WFDC13, WFDC10B, ZSWIM3, ACOT8, SNX21, BPIFA2, ARHGAP40, RPN2, MANBAL, GHRH, BPIFA3,
BPIFA1, BPIFB2, BPIFB6, ADIG, BPIFA4P, DNMT3B, LINC00489, VSTM2L, INPP1, LPIN3, EMILIN3, MAPRE1, PLCG1

Low copy number (91):
KCNK2, WDR44, SCN3B, MYZAP, GCOM1, CD48, NPY4R, DYNC1I1, RPAP3, F7, F10, ADPRHL1, PROZ, CUL4A, LAMP1, UPF3A, CDC16, LINC00552, GAS6-DT, SWINGN, DCUN1D2, GRK1, ATP4B, RASA3, KCNQ5,
ENDOU, GRTP1, PCID2, GAS6, GAS6-AS1, ZNF462, SLC48A1, PAX7, TCF12, CHAMP1, TMEM255B, SLC9D1, JAKMIP3, HDAC7, RAPGEF3, DENND4C, HNRNPA1P33, SHLD2P3, TXNRD1, EID3, TUBBP5, USP43, BCOR, SYT15, GPRIN2,
CACNA1B, PCGEM1, TUBB8, ZAN, GFUS, WWTR1, AUTS2, AMY2A, ABCA13, ZNF438, DLG1-AS1, MIR4797, SENP5, BDH1, DLG1, RPL35A, DRC9, LMLN, ANKRD18DP, FYTTD1, MIR922, LOC220729, LRCH3, RUBCN, TFDP1,
HCRTR2, ZMYND11, GFRAL, MELTF-AS1, MELTF, GSTA3, FBXO9, SACK1B, GUSBP4, COL21A1, RAB23, BAG2, BMP5, IL17F, GSTA5, GSTA4

Gene list: RVH421
